macrophage activation
Bos taurus, Gene Ontology annotations

A change in morphology and behavior of a macrophage resulting from exposure to a cytokine, chemokine, cellular ligand, or soluble factor.

Identifier: GO:0042116
Synonyms: macrophage polarization
Parent terms: is a myeloid leukocyte activation
Child terms with annotated genes: microglial cell activation (6); macrophage activation involved in immune response (12)
Aspect: biological process
Evidence codes: IBA biological aspect of ancestor; IEA electronic annotation; ISS sequence or structural similarity

Genes annotated directly (3):
- IFNG (interferon gamma): involved in, IBA
- TLR4 (toll like receptor 4): involved in, ISS PMID:10835634
- TMEM106A (transmembrane protein 106A): involved in, ISS; IBA; IEA

Genes annotated directly: involved in, IEA (6):
- IL4 (interleukin 4)
- A0AAA9TJD5
- CRTC3 (CREB regulated transcription coactivator 3)
- EDN2 (endothelin 2)
- WNK4 (WNK lysine deficient protein kinase 4)
- IL13 (interleukin 13)

Further genes annotated to more specific terms (13):
AGER CX3CR1 DYSF GRN IFI35 JAK2 LBP LOC514978 NMI PLCG2 SBNO2 SYK TYROBP
